Gene set: Ethyl glucuronide
Species: Homo sapiens
Database: Harmonizome dataset HMDB Metabolites of Enzymes
Link: http://www.hmdb.ca/metabolites/HMDB10325
Set type: metabolite
Association: protein-metabolite associations by manual literature curation
Measurement: association by literature curation

Genes (13):
GUSB, UGT1A1, UGT1A10, UGT1A3, UGT1A4, UGT1A6, UGT1A7, UGT1A8, UGT1A9, UGT2B15, UGT2B17, UGT2B4, UGT2B7
